Organism: Caenorhabditis elegans
Source: Gene Ontology annotations
Aspect: biological process
Evidence codes: IGI genetic interaction

Genes annotated directly (1):
- mig-5 (Segment polarity protein dishevelled homolog mig-5): involved in, IGI with dsh-2 PMID:19298786

GO term: signal transduction involved in regulation of gene expression
Any process that modulates the frequency, rate or extent of gene expression as a consequence of a process in which a signal is released and/or conveyed from one location to another.
Identifier: GO:0023019
Parent terms: is a signal transduction; part of regulation of gene expression
